SPIC (Homo sapiens): relations recorded in curated interaction databases

SPIC interacts with APP (BioGRID) [PMID 21832049]; CCL24 (IntAct) [PMID 33179750]; IFNA2 (IntAct) [PMID 33179750]; IL18 (IntAct) [PMID 33179750]; INTS11 (IntAct/BioGRID) [PMID 32296183]; MEOX1 (IntAct/BioGRID) [PMID 32296183]; NFE2L2 (IntAct/BioGRID) [PMID 32911434]; PRKN (BioGRID) [PMID 35256949].